ATP6V1E1
Homo sapiens, miEAA, NPInter mature

microRNAs (37):
hsa-miR-200c-3p, hsa-miR-3184-5p, hsa-miR-3126-3p, hsa-miR-221-3p, hsa-miR-4289, hsa-miR-1288-3p, hsa-miR-127-3p, hsa-miR-200b-3p, hsa-miR-34c-5p, hsa-miR-217-5p, hsa-miR-518c-3p, hsa-miR-3199, hsa-miR-194-5p, hsa-miR-132-3p, hsa-miR-449b-3p, hsa-miR-205-3p, hsa-miR-645, hsa-miR-34a-3p, hsa-miR-449a, hsa-miR-200b-5p, hsa-miR-199b-5p, hsa-miR-3191-3p, hsa-miR-199a-5p, hsa-miR-1227-3p, hsa-miR-3129-5p,
hsa-miR-144-3p, hsa-miR-1272, hsa-miR-574-3p, hsa-miR-744-3p, hsa-miR-423-3p, hsa-miR-182-3p, hsa-miR-491-3p, hsa-miR-429, hsa-miR-545-3p, hsa-miR-542-3p, hsa-miR-212-5p, hsa-miR-331-3p
